Organism: Homo sapiens
Source: GeneSigDB
Tissue: Colon
Study organism: Human
Platform: affy_U133Plus2
Source paper: PMID 20570135, Table21

Genes (19):
- HLA-DRA (major histocompatibility complex, class II, DR alpha)
- AREG (amphiregulin)
- AC073871.2
- KHDRBS3 (KH RNA binding domain containing, signal transduction associated 3)
- LCK (LCK proto-oncogene, Src family tyrosine kinase)
- CR788283.1
- NAPB (NSF attachment protein beta)
- HLA-DRB1 (major histocompatibility complex, class II, DR beta 1)
- EREG (epiregulin)
- HLA-DMA (major histocompatibility complex, class II, DM alpha)
- SCML1 (Scm polycomb group protein like 1)
- FAS (Fas cell surface death receptor)
- TRGC2 (T cell receptor gamma constant 2)
- GZMA (granzyme A)
- SQLE (squalene epoxidase)
- BTN3A3 (butyrophilin subfamily 3 member A3)
- CD74 (CD74 molecule)
- HLA-DPA1 (major histocompatibility complex, class II, DP alpha 1)
- PTGS2 (prostaglandin-endoperoxide synthase 2)

Signature: Colon_Watanabe10_26genes
Table 2. Probes with significantly different expression between patients with and without liver metastasis by GeneChip analysis and their validation results with TaqMan real-time PCR. * LM-N: liver metastasis negative.  ** LM-P: liver metastasis positive.  a Top-ranked 10 genes (12 probes) that gave the best predictive accuracy rate for liver metastasis.
